Compound: ST033189
Species: Homo sapiens
Database: DSigDB
Evidence: Therapeutic Target Database

Inhibitor (4):
- F2 (coagulation factor II, thrombin)
- ELANE (elastase, neutrophil expressed)
- PLAU (plasminogen activator, urokinase)
- KLKB1 (kallikrein B1)
